THAP5 (THAP domain containing 5)
Homo sapiens, ChEA3 tissue library, colon

Content: genes co-expressed with the factor in samples of this tissue

Co-expressed genes (300):
RO60, GAPVD1, CEP97, USP37, HSPA4L, LIN54, ZNF451, MPHOSPH9, TMEM33, FZD3, TRIM59, AFG2A, NKAPD1, NUP43, ZNF121, SEH1L, CPSF2, ESCO2, ZC3H8, ZMYM1, ZRANB3, GTPBP10, MTPAP, ZC3H14, UBE2W,
CEP76, LRRC58, ZNF557, UTP15, PAFAH1B2, TMTC3, KLHL8, CEP152, AQR, STYX, POFUT3, WDR12, KLHL7, FANCM, SMU1, CEP78, ZNF124, KNL1, ZNF107, SP4, ZCCHC4, SKA1, WDR36, PMS2, ZNF714,
SLC9A7, DCAF16, GNAI3, TRPM7, GSTCD, DIS3L, ESCO1, THUMPD1, SPAST, ZNF770, SAMD8, SENP5, ZNF286A, QTRT2, ZNF680, ZNF620, NOC3L, ZNF616, MINDY2, ZNF639, MRPL42, TMEM64, POLR3A, ADAM17, TRAPPC2,
SLC39A9, TRIM33, RUFY2, SLC25A30, SCAI, UBA6, MIS18BP1, FANCD2, SUZ12, NAPG, NUP155, CCP110, INTS2, WDR76, DIS3, FUT1, KIF3A, CFAP418, TTL, ZNF252P, WDR41, GDAP2, CLPX, VMA21, GEMIN2,
COA7, SBNO1, MCM9, ZBTB41, TMED8, RNFT2, KIAA1143, CFAP263, REST, DFFA, CAND1, FOCAD, KLHL28, VPS35, ACTR3B, CEP128, EML5, ATAD5, ZNF16, ZNF555, TTPAL, FER, VIRMA, ZNF277, MATCAP2,
CEP57L1, CDC27, BTBD1, MTBP, NUDCD2, TRIM23, UBR1, RPS6KB1, RAB33B, TRMT5, RSRC1, TRIM37, C2orf69, EXOC5, CHAF1B, APPBP2, STK3, THAP6, NOL9, SLX4IP, COA1, DCP2, ZBTB35, FNIP1, MAN1A2,
DSTYK, EEF1AKMT2, RPGRIP1L, CNOT7, PDE12, NAA25, CCSAP, NEU3, AUNIP, BAG4, SGO2, MCM8, DNA2, LSM11, TOR1AIP2, ZKSCAN5, LYRM7, ZNF280C, NUP35, DDX52, SIKE1, SMARCAD1, CLASP2, PRXL2C, MIMS1,
MBLAC2, RBM28, B3GALNT2, NUDT19, VRK1, RRP15, OSBPL8, LRRC37A9P, TRAPPC6B, TSNAX, FAM133B, PAXIP1, WDHD1, METTL8, CHEK2, HPS5, BRIP1, HACD3, ELP2, ZNF627, MRPL30, RBL1, KICS2, CRLF3, NUP133,
GATC, DBT, NEK1, DUXAP9, ZNF430, KIF14, NPAT, ICE2, ZZZ3, PLEKHA8, NAA35, LARS1, RBBP4, RSPH3, ZNF543, NEK4, NUP160, WDR89, DDX6, NAA30, BCO2, ZNF684, NEMF, SHQ1, NUP58,
WDR3, RIF1, ZNF17, POLR1B, ZNF800, THEM4, KIAA1958, PIGH, DCUN1D3, ZGRF1, RTKN2, GRHL1, RAD54L2, PCNX4, RPLP0P2, CDIN1, GPAM, ULBP1, CCDC77, ZNF12, MGA, TMEM209, STOX1, FAM161A, PALS2,
TBC1D24, ANKRD31, ZNF624, ZNF766, DNTTIP2, FYTTD1, RBBP5, TAF4B, KCNJ11, SCLT1, NAA15, ZNF200, ZFYVE16, RFC1, SLF2, ARL13B, H1-4, DNAJC28, RP11-176H8.1, PTCD3, POLH, LRRC8E, ICA1L, CARNMT1, PHAX,
TRNT1, SDE2, TNPO1, CEP120, PCGF6, SOCS7, FAM169A, MREG, MED17, SNX27, THNSL1, PAPOLG, EIF4E, FBXO22, RAD1, WDR43, SEMA4F, ZNF860, NOM1, SEC22A, MOB1B, NF2, KIF15, CCDC126, DENR
